Organism: Homo sapiens
Source: Harmonizome dataset DisGeNET Gene-Phenotype Associations
Set type: phenotype
Association: gene-phenotype associations curated from genetic association studies
Measurement: genetic association by data aggregation from genome-wide association and other genetic association studies

Genes (47):
CD40LG, RAPGEF3, PIN1, PSMB9, MUC2, CTLA4, KIT, CD4, CSF1, IL2, CD40, LTA, IL17A, PDGFRB, GFER, FASLG, ARRB2, TLR2, CCR5, IL13, GOT2, HSPD1, IL7, SPI1, PDGFD,
NOS3, TNFRSF1B, DHODH, MUC4, IL15, IKBKB, KLRK1, HLA-DQB1, CXCR2, SLC5A7, MYC, ECE1, IL10, TBXA2R, HAVCR2, IL18, TNF, XDH, RELB, IL5, ARRB1, IL18BP

Gene list: Graft Rejection
Link: https://www.disgenet.org/browser/0/1/0/C0018129
